Compounds and their targets, Probes & Drugs
Organism: Homo sapiens

PD217236: ADORA2B (cellular pActivity 6.58); ADORA1 (cellular pActivity 6.39); ADORA2A (cellular pActivity 8.23)
PD183286: ADORA2B (cellular pActivity 6.7); ADORA1 (cellular pActivity 5.96); ADORA2A (cellular pActivity 6.52)
AS16: ADORA2B (cellular pActivity 6.99)
AS74: ADORA2B (cellular pActivity 7.09)
AS95: ADORA2B (cellular pActivity 7.19)
AS94: ADORA2B (cellular pActivity 7.21)
AS96: ADORA2B (cellular pActivity 7.36)
PD180298: ADORA2B (cellular pActivity 7.47); ADORA1 (cellular pActivity 7.92); ADORA2A (cellular pActivity 9.43)
PD235063: ADORA2B (covalent; biochemical pActivity 6.76)
PD235065: ADORA2B (covalent; biochemical pActivity 7.76)
PD235064: ADORA2B (covalent; biochemical pActivity 8.06)
PD235066: ADORA2B (covalent; biochemical pActivity 8.93)
PD133448: ADORA3
PD133451: ADORA3
PD133453: ADORA3
PD133454: ADORA3
PD133455: ADORA3
PD133456: ADORA3
PD133457: ADORA3
PD133458: ADORA3
AB-MECA: ADORA3 (agonist; biochemical pActivity 7.7); ADORA2A (agonist; biochemical pActivity 5.4)
I-ABA: ADORA3 (agonist; biochemical pActivity 8.0)
CP608,039: ADORA3 (agonist; biochemical pActivity 8.24); ADORA1 (agonist; biochemical pActivity 5.14)
MRS5151: ADORA3 (agonist; biochemical pActivity 8.62); ADORA2A (agonist; biochemical pActivity 5.0); ADORA1 (agonist; biochemical pActivity 4.83)
(R,S)-PHPNECA: ADORA3 (agonist; biochemical pActivity 9.4); ADORA1 (agonist; biochemical pActivity 8.6); ADORA2A (agonist; biochemical pActivity 8.5)
piclidenoson: ADORA3 (agonist; drug target)
LUF6096: ADORA3 (allosteric modulator)
MRS8247: ADORA3 (allosteric modulator; biochemical pActivity 4.8)
LUF6000: ADORA3 (allosteric modulator; biochemical pActivity 7.24)
MRS1067: ADORA3 (antagonist; biochemical pActivity 6.2; cellular pActivity 7.75); ADORA1 (biochemical pActivity 4.0)
MRS1097: ADORA3 (antagonist; biochemical pActivity 7.0); TMIGD3 (cellular pActivity 6.97)
MRS1486: ADORA3 (antagonist; biochemical pActivity 7.5; cellular pActivity 7.48)
VUF8504: ADORA3 (antagonist; biochemical pActivity 7.8)
MRS1505: ADORA3 (antagonist; biochemical pActivity 8.1; cellular pActivity 8.1); ADORA1 (cellular pActivity 4.38); ADORA2A (cellular pActivity 4.62)
MRE 3010F20: ADORA3 (antagonist; biochemical pActivity 9.3)
APALCILLIN: ADORA3 (biochemical pActivity 4.54); PTGS1 (biochemical pActivity 4.8); GABRA1 (biochemical pActivity 5.9)
VCP-28: ADORA3 (biochemical pActivity 4.67); ADORA1 (biochemical pActivity 7.3)
CLINOFIBRATE: ADORA3 (biochemical pActivity 4.7)
GLYCYCLAMIDE: ADORA3 (biochemical pActivity 4.9)
RANOSIDENIB: ADORA3 (biochemical pActivity 5.07); IDH2 (biochemical pActivity 7.55)
